Relations of Homo sapiens FBLN5 in curated interaction databases, through Pathway Commons

FBLN5 interacts with AGRN (BioGRID) [PMID 33961781]; ALG13 (BioGRID) [PMID 33961781]; APPBP2 (BioGRID) [PMID 33961781]; ARHGAP21 (BioGRID) [PMID 33961781]; ARID1B (BioGRID) [PMID 33961781]; ASPH (BioGRID) [PMID 33961781]; ATF7 (BioGRID) [PMID 33961781]; ATN1 (IntAct/BioGRID/HPRD) [PMID 16713569]; ATXN2L (BioGRID) [PMID 33961781]; BMI1 (BioGRID) [PMID 33961781]; CBX4 (BioGRID) [PMID 33961781]; CCDC8 (BioGRID) [PMID 33961781]; CEP57 (BioGRID) [PMID 23443559]; CHD4 (HPRD) [PMID 12493763]; CHD8 (BioGRID) [PMID 33961781]; CHEK1 (BioGRID) [PMID 33961781]; CILP2 (BioGRID) [PMID 33961781]; CREB5 (BioGRID) [PMID 33961781]; CUL7 (BioGRID) [PMID 33961781]; DGCR8 (BioGRID) [PMID 33961781]; DISC1 (BioGRID) [PMID 33961781]; DNAJC10 (IntAct/BioGRID) [PMID 28514442, 33961781]; DUSP11 (BioGRID) [PMID 33961781]; DYRK1A (BioGRID) [PMID 33961781]; EED (BioGRID) [PMID 33961781].
FBLN5 interacts with EFEMP2 (IntAct) [PMID 19570982]; EGFL7 (BioGRID) [PMID 33961781]; ELN (IntAct) [PMID 19570982]; EMILIN2 (BioGRID) [PMID 33961781]; EMILIN3 (BioGRID) [PMID 33961781]; FAM120A (BioGRID) [PMID 33961781]; FAM76B (BioGRID) [PMID 33961781]; FBLN1 (BioGRID) [PMID 33961781]; FBN1 (IntAct) [PMID 19570982]; FBXW8 (BioGRID) [PMID 33961781]; FGFR3 (IntAct) [PMID 32814053]; FOXF1 (BioGRID) [PMID 33961781]; FOXF2 (BioGRID) [PMID 33961781]; FOXG1 (BioGRID) [PMID 33961781]; FOXK1 (BioGRID) [PMID 33961781]; GDF11 (BioGRID) [PMID 33961781]; GFI1B (IntAct/BioGRID/HPRD) [PMID 16713569]; GRN (IntAct) [PMID 32814053]; GTF2I (HPRD) [PMID 12493763]; GTSE1 (BioGRID) [PMID 33961781]; HDAC1 (HPRD) [PMID 12032298, 15325272]; HDAC2 (HPRD) [PMID 12032298, 12493763, 15325272]; HIC2 (BioGRID) [PMID 33961781]; HMG20B (HPRD) [PMID 12032298, 12493763, 15325272]; HOXA1 (IntAct/BioGRID) [PMID 21653829].
FBLN5 interacts with HOXB3 (BioGRID) [PMID 33961781]; HOXC9 (BioGRID) [PMID 33961781]; HRG (BioGRID) [PMID 33961781]; HTR4 (HPRD) [PMID 12493763]; IGFL3 (BioGRID) [PMID 33961781]; IQCN (IntAct/BioGRID) [PMID 28514442]; IQSEC1 (BioGRID) [PMID 33961781]; JUN (BioGRID) [PMID 33961781]; KDM1A (HPRD) [PMID 12493763, 15325272]; KIF18B (BioGRID) [PMID 33961781]; KIF1B (BioGRID) [PMID 33961781]; KLHDC2 (BioGRID) [PMID 33961781]; KLHDC3 (BioGRID) [PMID 33961781]; KRBA1 (BioGRID) [PMID 33961781]; LAMA5 (BioGRID) [PMID 33961781]; LOX (IntAct) [PMID 19570982, 25118846]; LOXL1 (IntAct/BioGRID/HPRD) [PMID 14745449, 19570982]; LPA (BioGRID/HPRD) [PMID 12111551]; LPXN (HPRD) [PMID 16189514]; LTBP1 (BioGRID) [PMID 33961781]; LTBP2 (IntAct) [PMID 17581631]; LTBP4 (BioGRID) [PMID 33961781]; MAGEA3 (BioGRID) [PMID 31267705]; MAP7 (BioGRID) [PMID 33961781]; MEOX2 (IntAct/BioGRID) [PMID 25910212].
FBLN5 interacts with METTL17 (BioGRID) [PMID 33961781]; MTA1 (HPRD) [PMID 12493763]; MTA2 (HPRD) [PMID 12493763]; NTN5 (BioGRID) [PMID 33961781]; NUFIP2 (IntAct/BioGRID) [PMID 21653829, 32296183, 33961781]; OBSL1 (BioGRID) [PMID 33961781]; OTX1 (IntAct/BioGRID) [PMID 25910212]; PATZ1 (BioGRID) [PMID 33961781]; PAX3 (BioGRID) [PMID 33961781]; PAXIP1 (BioGRID) [PMID 22990118]; PCGF2 (BioGRID) [PMID 33961781]; PEAK1 (BioGRID) [PMID 33961781]; PHC2 (BioGRID) [PMID 33961781]; PHC3 (BioGRID) [PMID 33961781]; POLR1A (BioGRID) [PMID 33961781]; POLR1E (BioGRID) [PMID 33961781]; POLR2A (BioGRID) [PMID 33961781]; POLR2I (BioGRID) [PMID 33961781]; POLRMT (BioGRID) [PMID 33961781]; POM121 (BioGRID) [PMID 33961781]; POM121C (BioGRID) [PMID 33961781]; PRNP (BioGRID) [PMID 21301993]; PRR14L (BioGRID) [PMID 33961781]; PRRC2B (BioGRID) [PMID 33961781]; R3HDM1 (BioGRID) [PMID 33961781].
FBLN5 interacts with RAD54L2 (BioGRID) [PMID 33961781]; RBBP4 (HPRD) [PMID 12493763]; RBBP7 (HPRD) [PMID 12493763]; RBPMS2 (BioGRID) [PMID 33961781]; RCOR1 (HPRD) [PMID 12032298, 12493763, 15325272]; RECQL4 (BioGRID) [PMID 33961781]; RECQL5 (BioGRID) [PMID 33961781]; RIGI (BioGRID) [PMID 32513696]; RNF111 (BioGRID) [PMID 33961781]; RPL10 (BioGRID) [PMID 33961781]; SECISBP2L (BioGRID) [PMID 33961781]; SENP1 (BioGRID) [PMID 33961781]; SENP5 (BioGRID) [PMID 33961781]; SETD5 (BioGRID) [PMID 33961781]; SIN3A (HPRD) [PMID 12493763]; SLX4IP (BioGRID) [PMID 33961781]; SMOC1 (BioGRID) [PMID 33961781]; SNRNP35 (HPRD) [PMID 12493763]; SOD3 (HPRD) [PMID 15528465]; SPRED1 (IntAct) [PMID 32814053]; ST14 (BioGRID) [PMID 33961781]; SULF2 (BioGRID) [PMID 33961781]; SUPT7L (BioGRID) [PMID 33961781]; TAF6L (BioGRID) [PMID 33961781]; TAF9B (BioGRID) [PMID 33961781].
FBLN5 interacts with TFAP2C (IntAct) [PMID 24835590]; TGFB1 (BioGRID) [PMID 33961781]; TGOLN2 (BioGRID) [PMID 35696571]; TKTL2 (IntAct/BioGRID) [PMID 28514442, 33961781]; TOP3B (BioGRID/HPRD) [PMID 11549288]; TRIM68 (BioGRID) [PMID 33961781]; TRIP13 (IntAct/BioGRID) [PMID 25910212]; TRMT2B (BioGRID) [PMID 33961781]; TRMT61B (BioGRID) [PMID 33961781]; TROAP (BioGRID) [PMID 33961781]; TTLL5 (BioGRID) [PMID 33961781]; UTRN (BioGRID) [PMID 33961781]; WFS1 (IntAct) [PMID 32814053]; YRDC (BioGRID) [PMID 33961781]; ZBED4 (BioGRID) [PMID 33961781]; ZBTB33 (BioGRID) [PMID 33961781]; ZBTB34 (BioGRID) [PMID 33961781]; ZBTB40 (BioGRID) [PMID 33961781]; ZBTB44 (BioGRID) [PMID 33961781]; ZBTB9 (BioGRID) [PMID 33961781]; ZFP41 (IntAct/BioGRID) [PMID 28514442, 33961781]; ZIC2 (BioGRID) [PMID 33961781]; ZMYM2 (HPRD) [PMID 12493763]; ZMYM3 (HPRD) [PMID 12493763]; ZNF136 (BioGRID) [PMID 33961781].
FBLN5 interacts with ZNF195 (BioGRID) [PMID 33961781]; ZNF235 (BioGRID) [PMID 33961781]; ZNF253 (BioGRID) [PMID 33961781]; ZNF273 (BioGRID) [PMID 33961781]; ZNF282 (BioGRID) [PMID 33961781]; ZNF320 (BioGRID) [PMID 33961781]; ZNF324 (BioGRID) [PMID 33961781]; ZNF331 (IntAct/BioGRID) [PMID 28514442, 33961781]; ZNF407 (BioGRID) [PMID 33961781]; ZNF408 (IntAct/BioGRID) [PMID 28514442, 33961781]; ZNF430 (BioGRID) [PMID 33961781]; ZNF440 (BioGRID) [PMID 33961781]; ZNF444 (BioGRID) [PMID 33961781]; ZNF45 (BioGRID) [PMID 33961781]; ZNF460 (BioGRID) [PMID 33961781]; ZNF492 (BioGRID) [PMID 33961781]; ZNF518A (BioGRID) [PMID 33961781]; ZNF550 (IntAct/BioGRID) [PMID 28514442, 33961781]; ZNF620 (BioGRID) [PMID 33961781]; ZNF627 (BioGRID) [PMID 33961781]; ZNF669 (BioGRID) [PMID 33961781]; ZNF696 (BioGRID) [PMID 33961781]; ZNF724 (BioGRID) [PMID 33961781]; ZNF737 (BioGRID) [PMID 33961781]; ZNF74 (BioGRID) [PMID 33961781].
FBLN5 interacts with ZNF746 (BioGRID) [PMID 33961781]; ZNF747 (BioGRID) [PMID 33961781]; ZNF764 (BioGRID) [PMID 33961781]; ZNF765 (BioGRID) [PMID 33961781]; ZNF77 (BioGRID) [PMID 33961781]; ZNF8 (BioGRID) [PMID 33961781]; ZNF865 (BioGRID) [PMID 33961781]; ZNF92 (BioGRID) [PMID 33961781]; ZNHIT6 (BioGRID) [PMID 33961781]; ZXDB (BioGRID) [PMID 33961781].
FBLN5 is in a complex with ELN (CORUM) [PMID 17255108]; FBN1 (CORUM) [PMID 17255108].